Gene list: Diabetes Mellitus, Type 2
Species: Homo sapiens
Database: Harmonizome dataset CTD Gene-Disease Associations
Link: http://ctdbase.org/detail.go?type=disease&acc=MESH:D003924
Set type: disease
Association: gene-disease associations by manual literature curation
Measurement: association by literature curation

Genes (994):
HNF1A, GNB3, HMGA1, KCNK16, TNF, AGER, VPS26A, FAS, SHBG, KCNJ11, MAT1A, IAPP, JAZF1, ATF3, ABCC8, ID1, GRB14, RETN, HNF1B, ICAM1, ASIP, PAX4, EGFR, ADAMTS9, EDN1,
IGF2BP2, C3, THADA, SLC30A8, GLIS3, NIDDM4, PSMD6, INS, CYP1A2, HK1, BCL2L1, GCKR, PEPD, NIDDM3, SOD2, PTPN1, SOD1, SIRT1, MAPK8IP1, CAT, TGFB1, TNFRSF1B, TNFRSF1A, C2CD4A, MTNR1B,
CAPN10, LIPC, ENPP1, RELA, SNAP25, IL6, IRS1, NOS2, NOS3, IRS2, HNF4A, PRKCB, HPX, UCP2, HHEX, ST6GAL1, C2CD4B, NFKB1, SLC2A1, AKT2, SLC2A2, ECE1, TIMP1, SLC2A4, ADCY5,
HP, BHMT, CYBA, FTO, AP3S2, EDNRB, EDNRA, PCSK2, PROX1, HMG20A, VEGFA, LEPR, LEP, HMOX1, TCF7L2, CPT1A, CDO1, GSTM1, CDKAL1, CASP3, CASP8, KCNQ1, ATP2A2, ATP2A3, WFS1,
ZFAND3, GCK, ADIPOQ, OGG1, PPARGC1A, NKX6-1, PAM, HBA1, MAEA, PPARA, GCGR, PPARG, S100A6, PC, CBS, GPX1, BCL2, NEUROD1, UBE2E2, GPD2, CCND2, PAX6, GCG, ITLN1, PDX1,
NOTCH2, IL1B, VCAM1, NFE2L2, AGT, IFNG, CRP, HMGCR, SREBF1, SERPINE1, FASN, GSR, CCL2, LPL, ALB, MAPK3, ACTA2, NFKBIA, MAPK1, JUN, FOS, PCK1, APOE, IGF1, MAPK9,
PTGS2, AKT1, GPAM, COL1A1, SCD, LDLR, GSK3B, NQO1, MAPK8, CYP1A1, DDIT3, IKBKB, BAX, CYP2E1, ACACA, MPO, CXCL8, CYCS, PCNA, CASP9, GCLC, CYP3A4, CEBPA, MMP2, TP53,
NOX4, MYC, IGF1R, CDKN1A, ALAD, G6PC1, TLR4, GSTA4, NCF1, RUNX2, FN1, GPT, APP, INSR, COL4A1, ACE, KEAP1, CYP2C9, CCN2, CDKN1B, NR3C1, IL1A, PARP1, TFRC, MMP9,
IL10, SPP1, ABCA1, ABCB11, MAPK14, SP1, PRKCA, SMAD3, NR1H3, CD14, CCND1, SCARB1, CREB1, FOSL1, CCL5, ACHE, DNMT1, CXCL12, APOA1, AGTR2, ACOX1, PRKAA1, FGF21, COL3A1, XDH,
CDK2, MT2A, KDR, ABCG2, EGR1, HSPB1, MMP1, MMP7, TERT, HSPA5, CCNE1, CD36, CYP17A1, ABCC5, GSTP1, CYP7A1, ABCC2, UCP3, GFAP, PLAU, FASLG, INSIG1, GUSB, SOCS3, HIF1A,
LXN, PPARD, CDK6, RPS6, PDGFRB, HSPA9, PDGFB, CDK4, TH, LCAT, TNFSF10, HMGCS1, IL2, ABCC1, TIMP3, AHR, MKI67, APAF1, CD44, THBS1, MCM2, DCLK1, APOB, PON1, H2AX,
CYP1B1, TFAM, G6PD, NPPB, FTH1, CTNNB1, CXCL1, COL1A2, ROCK1, FADS1, NFKBIB, GJA1, CXCL2, GCLM, EFNB2, PLOD3, HRAS, ABCC4, CEBPB, IL12B, NPY, LDHB, SOD3, IL4, MT1A,
ME1, HSPD1, RXRA, DUSP1, NR0B2, PDK1, DPP4, PLD1, F3, ENO1, PIK3R1, CDK1, NR1I2, HGF, CCNB1, TGFBR2, GSTM3, ANXA3, TNFSF11, CDC25C, CASP6, ABCB1, LY6D, CAV1, TNFRSF11B,
GLS, NRIP1, FABP4, TIMP2, CCNA2, CROT, PON2, CYBB, SQSTM1, GREB1, CHUK, KIF15, DUSP6, LITAF, STAT1, TNFRSF10B, GLO1, CCN5, TXNRD1, UBE2C, CLU, FGF2, FBXO32, GSS, SRXN1,
ITGAM, TXNIP, STAT3, PRKAA2, UCP1, XIAP, SLC2A3, NR4A1, CASP4, IGFBP4, TNFRSF11A, CHEK2, AQP3, RAF1, BRCA1, STAR, GAS6, IGFBP3, SFTPB, OGDH, CKS1B, NR1H4, SELE, CLDN1, PDK4,
CDH1, SGK1, PKLR, LIPE, AGTR1, TJP1, GSTM2, SPARC, PMP22, SRC, POR, XBP1, TFF1, MYD88, IL12A, HSPA1L, SLC24A5, TRIB3, GNE, GYS2, PMEPA1, CENPE, ACACB, FABP6, ATP5F1B,
MYH7, ACO2, GHRL, PHLDA2, GPRC5A, ST3GAL1, CYP19A1, ID2, ADIPOR2, VASP, STK11, PRKAR2B, CD40, CCL3, UNG, PRKCE, GLUL, ESR1, ITGAV, RAD51, THRSP, GSTA2, ITGB1, CDC20, ESR2,
SMAD2, HDAC1, ARNT, ADM, APOC3, NCOA1, ELOVL6, RAC1, PYY, SUCLA2, TGFA, ANXA5, LBP, NRF1, DHRS3, RBP4, PRKCD, TLR2, TRAF6, CASP1, CD86, BIRC2, SLC7A11, GADD45A, FBN1,
CTSK, NLRP12, DNAJB9, ASNS, TXN, ERCC5, IER3, ANGPTL4, SMC4, NEDD9, ACADM, PNPT1, EFNA1, CCND3, OLFML3, SMC2, MGST1, FBP1, ESRRA, AR, MBP, IDI1, CAPG, DMXL2, PLK4,
BGLAP, CENPF, EMP1, PCK2, MAP3K1, HSPA1B, TGFB2, ALAS1, XRCC1, PLA2G2A, SOX9, SPHK1, STC2, BIRC3, CASP12, HMGCS2, MAOA, EIF4EBP1, C1S, MME, GSTA1, ALPL, NDRG1, PDZK1, RHOBTB1,
IRF2BP1, CD68, CPT1B, BMP2, RB1, CRYAB, MMP13, MRPL16, SLC3A2, CXCR4, IGFBP5, OAS1, PPARGC1B, PLTP, MTTP, FMO5, FSHB, NFIL3, S100A9, DLGAP2, BID, CREBBP, ACOT7, IGFBP1, MGMT,
BUB1, ERN1, NCF2, GLB1, MAP2K6, CD38, CDKN2C, MFGE8, JUNB, RANBP2, ATM, BCL3, GAPDH, THG1L, TSKU, NR1I3, CALR, FABP3, TF, PLAT, IL18, TOP2A, IL5, ARG1, CASP7,
COL6A1, HMOX2, PNPLA2, SMAD4, TSPAN12, ABHD11, ABCC3, RNF213, RAB12, TNFAIP3, DDIT4, FXYD5, SLC6A13, EPHX1, TNFAIP6, MMP3, KIF20A, PKM, FBP2, CTSD, CLPS, GALNT4, VIM, GPX2, CENPA,
MAP2K5, TMT1A, PTK2, ANXA2, PLK2, EGLN3, ID3, PTH1R, MCL1, FADS2, MYH6, ACSL4, WNT5A, OLR1, CP, HSD3B2, CD80, SIM2, FCHO2, AQP7, FEN1, SDHA, DUSP4, KLF4, HMGB2,
TFB1M, DVL1, IL13, SLC2A5, PTX3, POU5F1, ATF2, CDC6, ACSL1, SLC27A2, CYP2C8, MCM7, ZWINT, ODC1, SGPP1, ADIPOR1, OCLN, NR1H2, PIK3R3, KCTD20, NREP, CYP4A11, B2M, FTL, CITED2,
LAMB1, KIF23, NAMPT, LGALS1, MSMO1, GIPC1, KIF14, ANXA1, UGT2B17, ACP5, CHAT, LTA, SLC25A10, SHMT1, EIF2AK3, GGT1, DIO2, REG4, HSPA1A, PPP1R15A, CYP3A5, GOT1, HSPE1, WSB1, H3-4,
CNN1, PFKL, GPX3, NFKB2, CDKN1C, AXIN2, CPT2, ELK1, DGAT2, GFRA1, CYB5A, RASA3, NRG1, GCH1, HSD3B1, VDR, CYP2B6, ZDHHC7, SLC34A2, PNRC1, BCL2L2, NPHS1, UMPS, TAGLN, PFKFB3,
SMAD7, FLRT2, PPFIBP1, FOXJ1, ESPN, NR4A2, SORT1, JUP, ANGPT2, PECAM1, OAT, NUPR1, SNCA, BMP4, OPA1, AK2, PLSCR1, SELPLG, ISL1, TTR, UGDH, ADRB3, CCK, CD9, EGF,
AKR1B1, RPA3, ATF6, DNMT3B, SULT2B1, CDKN2A, PRSS8, CAMK2D, HSPA2, EP300, ABCG1, GPNMB, KRAS, GGTA1P, SH3BGRL2, CTSB, MRPS2, HAPLN2, DLL4, SLC2A7, MIF, CCN4, RFC2, H2BC5, TGFBI,
FAT1, IRAK1, PAICS, P2RX7, CYP11A1, PGF, IGF2R, PRIM1, TBXA2R, TRAF1, MYH10, JUND, CYP2D6, BMI1, FAM107A, RPL32, BAD, MPHOSPH9, SCAPER, NRAS, FOXA2, NUCB2, COL2A1, DNMT3A, CTPS1,
RAB27B, S1PR3, HMGN2, CAMP, TNFSF12, VDAC1, CSF1, SMOX, PRSS23, HSD11B1, MT-CO1, FMN2, IWS1, HSPH1, AHRR, TALDO1, EBP, MAFF, SLC39A8, HHIP, CUX1, ITGB3BP, KNTC1, SDHB, MAP3K5,
ALDH3A1, DCN, GRIN1, RGS2, LDHA, DUSP10, SCD5, MVP, ATP1B1, RET, APOC2, DLK1, S100A8, SLC22A4, PAH, SLC25A20, S100G, RPL34, KRT20, COL27A1, HSP90AA1, UGT1A1, MGLL, SGK2, SERPINE2,
EPO, BDNF, EDARADD, GRAMD1A, BBC3, CRAT, MUC1, LIG3, CYP26A1, CXCL5, PLK1, SLC22A5, BEX4, CAVIN2, RPA1, DTYMK, ACLY, SREBF2, LIFR, SORD, COL6A3, TGFB3, JAK2, SULF1, NID2,
MAP4, SNX10, CXCR3, ARRB1, UGP2, P2RX4, DIABLO, DAXX, EFHD1, ENC1, TUBB6, KLHL24, ENO3, MDM2, ERBIN, ARID4A, TMEM47, TGM2, CCNG1, FABP1, TRIB1, DGAT1, LRRFIP1, SEMA3C, SCPEP1,
MMUT, ADAM9, LTBP1, PRDX1, BBOX1, UGT1A10, GH1, IDH2, PYGL, DECR1, CCR2, HES1, CFLAR, KRT80, PLIN2, HOXA2, ABCC9, FBLN2, ZKSCAN1, HSDL2, IREB2, NDUFV2, FZD1, APOA5, MCCC1,
SLC17A8, PLEK, TRIM13, CCPG1, ATP5PO, SKAP2, APOA4, ACAT1, RRM2, ETS2, HADHA, VCAN, SLCO1B1, GDF10, SLC1A5, SLC10A2, ETFA, CCNB2, GFPT2, MASTL, ADAMTS2, NOD1, GDE1, TGIF1, NBEA,
AKAP12, MTOR, ACTR10, COMT, LHB, ZEB2, ST3GAL5, ITGA3, TGFB1I1, RPS3A, STAT4, FGA, PRDX6, CLDN4, IL1RN, DLG1, HSD17B12, IFI27, CACNA2D1, AMHR2, RPLP2, NFKBIZ, ASPM, PROS1, AURKA,
SMPD1, IRAK2, DCT, GSTA3, KIF12, LIMD1, ARHGAP25, PHLDA1, DDHD1, TYR, TNK2, PGK1, RAB11B, CBR1, QPRT, GDPD5, GBP2, MVD, LIPG, BCL10, NID1, IFNA1, AGR2, TSC22D1, SLC12A2,
SESN1, RGS4, F2R, NGF, BIRC5, H19, BMPR2, MRE11, NIBAN1, MRAS, MADD, MIOX, GFOD1, KAT6B, WAS, REEP3, NDUFS2, CTSS, MYH14, SLC16A1, TK1, AQP1, PDIA3, EREG, EIF4G1,
H2AC6, NBN, RAD51C, VDAC2, RAMP2, PLA2G2C, NUBP1, MRPL46, CASP8AP2, HR, WIPF1, RFC1, UBR2, MLPH, E2F1, PLAUR, ABCB4, TPM1, SLC22A6
